# resistance to chemicals: increased (hypochlorous acid)

Organism: Saccharomyces cerevisiae S288C
Source: Saccharomyces Genome Database phenotype annotations

Genes whose perturbation gives this phenotype (2):
- KEX1 (serine-type carboxypeptidase): null, classical genetics PMID:23656787
- PEP4 (proteinase A): null, classical genetics PMID:23656787

Parent terms: is a resistance to chemicals: increased
